# negative regulation of chorionic trophoblast cell proliferation

Organism: Bos taurus
Source: Gene Ontology annotations
Aspect: biological process
Evidence codes: IEA electronic annotation

Any process that stops, prevents or reduces the frequency, rate or extent of chorionic trophoblast cell proliferation.

Genes annotated directly (2):
- ACVR1C (activin A receptor type 1C): involved in, IEA
- NODAL (nodal growth differentiation factor): involved in, IEA

Identifier: GO:1901383
Synonyms: down regulation of chorionic trophoblast cell proliferation; down-regulation of chorionic trophoblast cell proliferation; downregulation of chorionic trophoblast cell proliferation
Parent terms: is a negative regulation of cell population proliferation; is a regulation of chorionic trophoblast cell proliferation
Regulates: negatively regulates chorionic trophoblast cell proliferation
